Organism: Homo sapiens
Source: Enrichr library Rummagene kinases
Set type: gene sets mined from supplementary tables of open-access papers
Resource: https://rummagene.com/

Genes (31):
- CACTIN (cactin, spliceosome C complex subunit)
- CD2 (CD2 molecule)
- CLCN1 (chloride voltage-gated channel 1)
- CSTF1 (cleavage stimulation factor subunit 1)
- DAZAP1 (DAZ associated protein 1)
- FLYWCH2 (FLYWCH family member 2)
- G6PD (glucose-6-phosphate dehydrogenase)
- GABRG2 (gamma-aminobutyric acid type A receptor subunit gamma2)
- GPR84 (G protein-coupled receptor 84)
- IPO8 (importin 8)
- ITGA10 (integrin subunit alpha 10)
- KCNMA1 (potassium calcium-activated channel subfamily M alpha 1)
- KDM6A (lysine demethylase 6A)
- LMNTD2 (lamin tail domain containing 2)
- LUC7L (LUC7 like)
- LYRM9 (LYR motif containing 9)
- MRPL46 (mitochondrial ribosomal protein L46)
- MRPS9 (mitochondrial ribosomal protein S9)
- PHC1 (polyhomeotic homolog 1)
- PKP4 (plakophilin 4)
- PPP1R3G (protein phosphatase 1 regulatory subunit 3G)
- PRX (periaxin)
- PTMA (prothymosin alpha)
- RHEB (Ras homolog, mTORC1 binding)
- S100A10 (S100 calcium binding protein A10)
- SULT2A1 (sulfotransferase family 2A member 1)
- TRA2B (transformer 2 beta homolog)
- UBTD1 (ubiquitin domain containing 1)
- VAPA (VAMP associated protein A)
- ZNF189 (zinc finger protein 189)
- ZNF410 (zinc finger protein 410)

Gene set: PMC9746818-jciinsight-7-152886-s077.pdf-44-ENSG00000157106 SMG1
Study: PMC9746818
